SELEGILINE
Homo sapiens, Harmonizome dataset DGIdb Drug Targets 2026

Link: https://dgidb.org/results?searchType=drug&searchTerms=SELEGILINE
Set type: drug
Association: protein-drug associations by data aggregation and curation
Measurement: association by data aggregation

Genes (8):
MAOB, SLC22A1, MAOA, TACR1, CYP2C9, CYP2C19, CYP2D6, CYP3A4
